Organism: Xenopus laevis
Source: Gene Ontology annotations
Aspect: molecular function
Further genes annotated only to more specific terms: 1620
Evidence codes: IEA electronic annotation; ISS sequence or structural similarity

Genes annotated directly (1):
- rag1.S (recombination activating gene 1 S homeolog): enables, IEA; ISS

Genes annotated directly: enables, IEA (380):
acaca.S, acly.L, acly.S, aco2.L, aco2.S, acp7.L, adhfe1.S, agmat.L, agmat.S, alad.L, alad.S, alox12b.S, alox5.L, ankfy1.L, ankfy1.S, antxr2.S, aox1.S, aox3.L, apip.L, apip.S, arg1.L, arg2.L, arg2.S, armc1.L, armc1.S,
atox1.L, atox1.S, atp13a4.L, atp13a4.S, atp13a5l.2.L, atp13a5l.3.L, atp13al.L, atp13al.S, atp7a.L, atp7b.L, b4galt1.L, b4galt1.S, b4galt1l.L, b4galt2.L, b4galt2.S, b4galt3.L, b4galt3.S, b4galt3l1.L, b4galt3l1.S, b4galt3l2.L, b4galt3l2.S, b4galt4.L, b4galt4.S, b4galt5.L, b4galt5.S,
b4galt6.L, b4galt6.S, b4galt7.L, b4galt7.S, brca1.L, bsn.S, cad.L, carns1.L, cbl.L, cblb.L, cblb.S, ccs.L, chn1.L, chn2.S, cnot4.S, cox5a.L, cox5a.S, cps1.L, cpsf4.L, cpsf4.S, cpsf4l.S, cyb5a.L, cyb5a.S, cyb5b.L, cyb5b.S,
cyba.L, cyba.S, dcph1.L, ddhd1.L, ddhd1.S, ddhd2.L, dhx57.L, dph3.L, dtx1.L, dtx1.S, dtx2.S, dus3l.L, eea1.L, eea1.S, endod1.L, endou.L, endoul.L, endoul2.L, enpp1.L, enpp2.L, enpp2.S, enpp3.L, exo1.S, exog.L, fah.L,
fgd1.S, fgd3.L, fgd4.S, fgd5.L, fgd5.S, fgd6.L, fgd6.S, gart.L, glo1.L, glo1.S, gna11.L, gna11.S, gna14.S, gnaq.L, gnas.L, gnas.S, gns.L, gns.S, gphn.L, gtf2h3.L, haao.L, hectd1.L, hectd1.S, helz.L, helz.S,
herc2.L, hgs.L, hmox2.S, ide.L, ide.S, ido2.L, impdh1.L, impdh2.L, impdh2.S, itpk1.L, kdm3b.L, kdm3b.S, kit.L, kit.S, lap3.L, leng9.L, lfng.L, lnx1.L, lnx1.S, lnx2.L, lnx2.S, mbnl1.L, mbnl1.S, mbnl2.L, mbnl2.S,
mbnl3.L, mbnl3.S, mccc1.S, metap1.L, metap1.S, metap1d.L, metap2.L, metap2.S, mgrn1.S, mib1.L, mib1.S, mib2.L, mib2.S, mipep.L, mipep.S, mkrn1.S, mkrn2.L, mkrn3.S, mmut.S, mocs1.L, mt4.L, mtmr3.L, mtmr3.S, mtmr4.L, mtmr4.S,
mtr.L, mus81.L, mutyh.L, nln.L, nob1.S, npepl1.L, npepl1.S, nrdc.L, nrdc.S, nrp1.L, nrp2.L, nrp2.S, nsf.L, nsf.S, nsmce1.L, nt5e.L, nt5e.S, nudt12.L, nudt12.S, nudt13.L, nup42.L, optn.L, optn.S, pan3.L, pan3.S,
parn.L, parn.S, parp12.3.L, parp12.3.S, pc.L, pcca.L, pikfyve.L, pitpnm2.L, pitrm1.L, plekhf1.S, plekhf2.L, plekhf2.S, pmpca.L, pmpca.S, pmpcb.L, pmpcb.S, polb.S, poll.L, polm.S, ppp1r10.L, ppp1r10.S, pptc7.S, prdm1.L, prdm1.S, prdm12.L,
prdm12.S, prim2.S, rad50.L, rad50.S, rag1.L, rbm22.S, rbm26.S, rbm27.L, rbm27.S, rbsn.L, rc3h1.L, rc3h1.S, rchy1l.L, rfng.L, rimklb.L, rimklb.S, riok3.L, riok3.S, rnf10.L, rnf10.S, rnf113a.S, rnf121.L, rnf121.S, rnf141.L, rnf146.L,
rnf146.S, rnf157.L, rnf157.S, rnf168.L, rnf168.S, rnf180.S, rnf185.L, rnf185.S, rnf20.L, rnf207.S, rnf220.L, rnf40.L, rnf40.S, rnf5.L, rnf5.S, rpap2.L, rsad1.L, rtel1.L, rufy1.L, rufy3.L, sec23ip.L, sec23ip.S, sh3rf1.L, sh3rf2.L, sh3rf2.S,
sh3rf3.L, smap1.L, smap1.S, snrk.L, snrk.S, sod1.L, sod1.S, sod2.L, sod2.S, sod3.S, suclg2.L, tdo2.L, tgfbr2.L, tgfbr2.S, tgfbr2l.L, thop1.L, thop1.S, tiparp.L, tiparp.S, toe1.L, toe1.S, topors.L, topors.S, trabd2b.L, trabd2b.S,
traf2.S, traf4.L, trim67.S, trim9.L, trim9.S, trmt1.L, trmt1.S, trmt13.L, trmt44.L, ttll1.L, u2af1.L, u2af1.S, unk.S, unkl.L, unkl.S, upf1.L, upf1.S, uqcrc1.L, uqcrc2.L, uqcrc2.S, wdfy1.L, wdfy1.S, wdfy2.L, wdfy2.S, XB5726464.S,
XB5856157.L, zc3h10.L, zc3h10.S, zc3h11a.S, zc3h12a.L, zc3h12a.S, zc3h12b.L, zc3h12b.S, zc3h12c.L, zc3h13.S, zc3h14.L, zc3h14.S, zc3h15.L, zc3h15.S, zc3h18.L, zc3h18.S, zc3h3.L, zc3h4.S, zc3h6.S, zc3h7a.L, zc3h7b.L, zc3h7b.S, zfp36.L, zfp36l1.L, zfp36l1.S,
zfp36l2.2.L, zfp36l2.L, zfp36l2.S, zfp36l2l.S, zfpl1.L, zfpl1.S, zfx.L, zfx.S, zfyve1.L, zfyve1.S, zfyve16.L, zfyve16.S, zfyve19.L, zfyve1l.L, zfyve21.L, zfyve26.L, zfyve28a.L, zfyve28a.S, zfyve28b.L, zfyve28b.S, zfyve9.L, zfyve9.S, zgpat.L, zmat5.L, zmat5.S,
zmpste24.L, zmynd10.L, znf711.L, znf711.S, zrsr2.L

GO term: metal ion binding
Binding to a metal ion.
Identifier: GO:0046872
Synonyms: metal binding
Parent terms: is a cation binding
Child terms with annotated genes: magnesium ion binding (120); calcium ion binding (608); alkali metal ion binding (5); transition metal ion binding (976)
